# polynucleotide 5'-hydroxyl-kinase activity

Organism: Gallus gallus
Source: Gene Ontology annotations
Aspect: molecular function
Evidence codes: IBA biological aspect of ancestor; IEA electronic annotation

Catalysis of the reaction: NTP + 5'-dephosphopolynucleotide = NDP + 5'-phosphopolynucleotide. The polynucleotide may be DNA or RNA.

Genes annotated directly (2):
- CLP1 (cleavage and polyadenylation factor I subunit 1): enables, IEA; IBA
- NOL9 (nucleolar protein 9): enables, IEA; IBA

Further genes annotated to more specific terms (1):
- N4BP2 (NEDD4 binding protein 2)

Identifier: GO:0051731
Synonyms: 5'-dephosphopolynucleotide kinase activity; 5'-hydroxyl polynucleotide kinase activity; polynucleotide 5'-hydroxy-kinase activity; polynucleotide 5'-hydroxyl kinase (phosphorylating) activity
Parent terms: is a phosphotransferase activity, alcohol group as acceptor; is a nucleobase-containing compound kinase activity
Child terms with annotated genes: ATP-dependent polynucleotide 5'-hydroxyl-kinase activity (3)
